Organism: Homo sapiens
Source: ChEA3 tissue library, osteoblast
Content: genes co-expressed with the factor in samples of this tissue

Co-expressed genes (300):
SEC23A, CUL5, ZNF644, ASCC3, TMTC3, CDC42SE2, ZBTB24, TOMM70, UBE3C, LARP1B, TMED2, OPA1, PARG, TET2, PRKAR2A, ZNF24, ARMCX5, RSPRY1, USP38, POLR1F, UBR1, NUFIP2, ZKSCAN2, PRR14L, MAPK6,
TAF2, ZBTB6, DDI2, WNK3, KLHL8, HEATR3, SACS, ARFGAP3, BTBD7, ZBTB33, DIS3, NMD3, CAMSAP1, SLC10A7, DICER1, RO60, POLR3B, NAA25, LEMD3, CCDC6, RANBP2, COPB1, ZMYM4, FBXO30, MTMR9,
TRIP12, TMED7, IREB2, DDX6, USP47, SHLD2, AL022067.1, SBNO1, ABHD17B, MIER3, KDM5B, ARHGAP42, MID2, RAB2A, ZNF407, PIK3C2A, LTN1, SEC31A, PHF20L1, CDC42, PIGM, CTNND1, AHCTF1, UBE3A, ARCN1,
ATAD2B, XPO4, TRIM24, TNPO3, PTBP3, STYX, MTDH, MSANTD4, SLC25A46, ARFGEF1, ZNF398, TNKS2, SSR1, DIP2B, UFL1, LINS1, TMX2P1, ZNF260, RAB3GAP2, SLC35B4, PUS7L, BCLAF1, WWP1, RLIM, ZNF286A,
PPP6R3, MICU3, SKIC3, CLTC, ZBED4, ICE1, MFAP3, GAPVD1, NRIP1, WDR36, PWWP2A, WDFY1, ENTPD7, ITCH, RBM12B, ZNF81, RIF1, ZFP30, TENT4B, SELENOI, SMARCAD1, ANKRD27, CDK8, NSD1, LCOR,
TRAF6, TDG, GRPEL2, ZNF507, MORF4L2, MAGI3, TAOK1, CSNK1G1, TLK2, MINAR1, ZNF813, CBL, ZNF551, SLC25A32, AMMECR1, ACTR3, CSNK1G3, SETD2, EXOC5, MED13, CANX, PDXDC1, RPS6KC1, SLC30A9, CHD9,
RICTOR, LMTK2, RP11-598P20.3, TMED8, DHX29, DNAJC3, PSME4, ZNF569, ZNF322, MIB1, PAWR, GNAI3, ZNF14, PANK3, MTMR2, ZNF616, ZNF587B, RNF180, SYNC, RNGTT, MAP2K4, ZNF221, ZNF613, GJA1, ATP11C,
PBRM1, TARS1, ASB7, RNF216, RP11-113D6.10, GNG12, TATDN2P2, TRIO, SRPK2, ENAH, PTAR1, AFF4, RBM27, DHX57, CCDC126, KLHL28, CARNMT1, USP15, CCNJ, FAM114A2, COPA, ZNF92, ARL5B, KDM5A, ELOA,
DGKH, CLASP2, ANKRD17, USP9X, COP1, ARK2N, SHOC2, UBR3, GNA13, KLF12, RIT1, SLC12A2, CMTM6, YME1L1, ITPR2, THUMPD1, ZMPSTE24, CRK, HDLBP, ACTR8, SIKE1, MACO1, PAQR3, IQGAP1, LNX2,
CHD1, PPIP5K2, SEC23IP, PPP3CC, ZNF485, PPP4R1, MGAT2, CD2AP, AP1G1, ZNF627, LYSMD3, ZZZ3, MGA, SMC6, KIF1B, NUDT11, LARP4, PLEKHA8, ZBTB41, PLEKHF2, TMEM181, MSH3, MBNL1, ACSL4, GPR180,
ZNF275, TASOR2, DCP2, NACC2, SOAT1, PDS5A, NSUN3, SNX4, REST, LPP, CDYL2, EFCAB10, ZNF217, RP11-701H24.9, HIPK1, LRRC58, ZNF69, ATP7B, KPNA4, FNDC3B, ZNF786, FBXW11, ZNF823, LMBR1, WDR47,
PDZD8, RSBN1L, FOXN2, JADE3, ZNF112, CHML, C5orf24, EXOC8, CCDC43, ARFGEF2, ATXN1, FBXO28, RBBP5, EAF1, CCDC186, USP24, WAPL, ZBTB10, CUL1, MED17, LYSMD1, SLC39A9, RC3H2, TPM4, PANX1

Transcription factor: ZNF518B (zinc finger protein 518B)
